Organism: Homo sapiens
Source: Harmonizome dataset GO Biological Process Annotations 2023
Set type: biological process
Association: gene-biological process associations from curated gene annotations
Measurement: association by literature curation

Genes (17):
AIM2, CASP1, CGAS, CLEC4E, HCK, INAVA, LACC1, LILRA2, MEFV, NAIP, NLRC4, NLRP1, NLRP3, NOD1, NOD2, PYCARD, STING1

Gene set: innate immune response-activating signaling pathway
The cascade of processes by which a signal interacts with a receptor, causing a change in the level or activity of a second messenger or other downstream target, and ultimately leading to activation or perpetuation of an innate immune response. (Gene Ontology, GO_0002758)
Link: http://amigo.geneontology.org/amigo/term/GO_0002758
